# Cowden's disease

Organism: Homo sapiens
Source: Enrichr library Rare Diseases GeneRIF ARCHS4 Predictions
Set type: genes associated with a disease
Resource: https://www.ncbi.nlm.nih.gov/gene/about-generif

Genes (200):
TCF20 AMBRA1 HNRNPL INPPL1 EEF2 IPO7 CAPRIN1 FBXL14 SRCAP NUP98 RAI1 NUP205 YLPM1 RAD23B PRKDC NCAPD3 HDLBP DDB1 ATXN1L PLCG1 TNKS2 SPINDOC INCENP EIF4B MDN1
GANAB CREBBP HMGXB3 HEATR1 ZC3H7B ACIN1 PIEZO1 PANK3 HNRNPU BLTP2 UBR5 POLE RALGAPB USP32 ZDHHC5 SMARCD1 PTBP1 OSBP LRPPRC ILF3 LARP1 ALYREF FLNA HUWE1 HNRNPUL1
EP400 RBM12 UBAP2L TRIM28 GTF2I CLTC KDM3B KHSRP TRAPPC10 PHRF1 KDM4A NR2C2 U2AF2 TATDN2 ARID1A CHD4 TCF3 PCNX3 EPHB4 ANAPC1 MED12 UBE3C DHX9 RCC2 MED13L
PRRC2A USP22 USP19 PRR12 BCL9L TRRAP NUP188 NSD2 ECPAS CARM1 ICE1 BCOR ZNF609 FBXL19 CSDE1 BIRC6 CCAR2 CDC42BPB ARHGEF11 SP1 LMNB2 GTF3C1 RAPGEF1 NOTCH2 GCN1
HERC2 KIFC1 TASOR2 CCDC85C WNK1 SF3B3 NUP210 UBR4 PPP6R3 GATAD2A G3BP1 SEC16A SENP3 SCAF8 SEPTIN9 SUPT6H CMTR1 NUP153 TMPO EP300 MACF1 SMCR8 UPF1 CAD WDR26
ACACA KDM5C PRRC2B SNRNP200 ESPL1 USP7 AHCTF1 TLN1 PRPF8 MYBBP1A ARHGAP35 DYNC1H1 SRRM2 CYFIP1 TRIP12 PIP5K1A PCNT AP1G1 DDX17 TAOK2 NCOR2 RBM15B CBL ZNF217 SMG5
NACC1 LMNB1 KPNB1 ANKRD17 MTOR SMARCD2 SBF1 INTS1 NCAPD2 HTT RNF169 EIF3B PKD1P1 CNOT1 NCOA3 CKAP5 POLR2A DHX37 TICRR ANKRD52 DIDO1 UGGT1 HCFC1 MED13 NONO
ABL1 NSD1 USP24 KAT6A NOP9 TOPBP1 KDM2A MCM3AP FAM120A UBTF MARK2 XPO1 IGF2R MAML1 IPO5 DDX42 SETD1B RANBP2 NPLOC4 MKI67 EIF4G1 MAZ ADAR NUMA1 ZNF592
